# 8-oxo-7,8-dihydrodeoxyguanosine triphosphate pyrophosphatase activity

Organism: Rattus norvegicus
Source: Gene Ontology annotations
Aspect: molecular function
Evidence codes: EXP inferred from experiment; IEA electronic annotation; ISO sequence orthology; ISS sequence or structural similarity

Catalysis of the reaction: 8-oxo-7,8-dihydrodeoxyguanosine-triphosphate (8-oxo-dGTP) + H2O = 8-oxo-7,8-dihydrodeoxyguanosine phosphate (8-oxo-dGMP) + diphosphate. 8-oxo-dGTP is the oxidised form of the free guanine nucleotide and can act as a potent mutagenic substrate for DNA synthesis causing transversion mutations. 8-oxo-dGTPase hydrolyses 8-oxo-dGTP to its monophosphate form to prevent the misincorporation of 8-oxo-dGTP into cellular DNA.

Genes annotated directly (2):
- Nudt15 (nudix hydrolase 15): enables, ISO
- Nudt1 (nudix hydrolase 1): enables, EXP PMID:30304478; EXP PMID:7586133; ISS; IEA; 1 more

Identifier: GO:0035539
Synonyms: 8-oxo-7,8-dihydro-2'-deoxyguanosine 5'-triphosphate pyrophosphohydrolase activity; 8-oxo-7,8-dihydro-deoxyguanosine triphosphate pyrophosphatase activity; 8-oxo-7,8-dihydrodeoxyguanosine triphosphatase activity; 8-oxo-dGTP pyrophosphohydrolase activity; 8-oxo-dGTPase activity
Parent terms: is a nucleoside triphosphate diphosphatase activity
